Organism: Mus musculus
Source: TFLink, small- and large-scale evidence (part 1 of 3)

Targets (9650):
Rab7, Gpr137b, Ythdf3, Or5t16, Plekho2, Hist1h2ap, Abtb3, Nfs1, Mme, Cry2, Zfp850, Blm, Plagl2, Srp14, Gm26965, Gcdh, Zfp790, Ccdc71, Shkbp1, Borcs6, Tbx21, Tmem63b, Klhl42, Amer1, Smim26,
Etv5, Crb3, Bbs10, Cped1, Mob1b, Rbm25, Nub1, Gan, Abi3, Itm2b, Grb14, Cstf1, Slc31a1, Kntc1, Gphn, Samd10, Srsf10, Nup133, Vps9d1, Sike1, Prkn, Aacs, Arid1a, Zfp747, Serp1,
Tmem41b, Atp1b2, Ago1, Cib1, Zfp574, Ptges2, 6430550D23Rik, Zbtb8os, Pcgf1, Klrb1c, Coq4, Mtch1, Cebpzos, H1f4, Itpr2, Shisa5, Trem1, Cspp1, Copb1, Brca1, Yod1, Notum, Lyn, Cluh, Osbpl2,
Spsb3, Luzp1, Zfp182, Insr, Dus1l, Hsd17b8, Tmem71, Slc25a45, Ext1, Tspo, Gpbp1, C1rl, Pigs, Rab10, Son, Hibch, Cyp4f15, Cmtr2, Cblb, Sqstm1, Sertad2, Cfap52, Napepld, Pgam1, Tbc1d25,
Med18, Elp3, Gm21992, Ttc39a, Ywhaz, E030030I06Rik, Gdpd5, Irgq, Cept1, Zfp36l1, Yrdc, Cirbp, Rad52, Pcf11, Tnks2, Gpr137, Insc, Cog7, Cs, Tmem165, Neurl2, Prrc2c, Usp10, Ube2h, Tyw5,
Them7, Med13, Apc, Fto, Cd300ld3, Ccdc146, Pigt, Prkab2, Anln, Uqcrh, Gpalpp1, Bcl2, Kcmf1, Cdadc1, Angptl1, Ppp2r5b, Gpr137c, Dhx35, Brd1, Nme6, Cggbp1, Chst12, Ap5b1, Exoc1, Sdk2,
Gcm1, Lpl, Mob3c, Mpzl2, Bacc1, Ccdc38, Nop16, Wac, Slamf8, Pmm2, Tmem144, Asb6, Ywhab, Eprs1, Zranb3, Eml6, Fam117a, Mospd3, Tmem266, Cds2, Tmem260, Rae1, Alox5, Afmid, Agpat4,
Cnpy3, P2rx4, Mta2, Dkc1, Osgep, Hk3, Ruvbl1, Mmp7, Brwd1, Vps18, Entpd8, Xpot, Eif5b, Dctn4, Meiob, Skap2, Arl4c, Lrrc27, Fbxw4, Lsm8, Adrb2, Vil1, Fgfr1, Sf3b4, Pkn1,
Rarres1, Ncapg2, Prodh2, Diaph3, Cd101, Nek9, Kctd21, Chchd7, Atpaf2, Ftcd, Edc4, Kdm5b, Exoc3, Rnf130, Api5, Trim11, Pde4c, Ddx20, Adprm, Tmem263, Tbc1d5, Mdh1b, Polr2m, Rps6ka5, Psme3,
Cdc26, Rad54l, Ap3m1, Cul4a, Sub1, Polr1f, Habp4, Zmynd15, Bcas3, Crtc2, Tmem39b, Meak7, Slc22a27, Atp6v1b2, Tax1bp3, Cyba, Cd180, Sgms2, Kif20a, Abcd3, Zfp316, Raly, Fbxl6, Samd9l, H2-Q4,
Or2r3, Itgb1, Eapp, Fbxo5, Serpind1, Atg4c, Ddb1, Rab11b, Gm5475, Dgat2, Agfg2, Tle1, Ggt6, Cdk8, Ftl1, Ikbke, Tepsin, Zfc3h1, Cercam, Scrn3, Bms1, Hnrnpu, Wdr18, Kansl1, Tspan4,
Herpud2, Plpbp, Cox19, Ccsap, Mpst, Tfrc, C1s1, Mrgbp, Dffa, Nop2, Wipf3, Slc4a2, Tmem120b, Garin1a, Nr1h2, Rdh16f2, Mindy4, Zkscan1, Hc, Mcmbp, Slc36a2, Atxn3, Ffar4, Zfp976, Lrrc40,
Hyou1, Aimp1, Prkcd, Tmppe, Cgref1, Cmtm6, Idi1, Pdzd11, Lsm6, Ccl6, Gorab, Ahsa1, Slc6a21, Inhca, Snrnp35, Fam110a, Ppm1h, Csnk2a1, Fn3krp, Myo1f, Slc35h1, Irs2, E130116L18Rik, Gm826, Ublcp1,
Gle1, Lrrc61, Srcap, Nckap5l, Cd83, Rnft2, Ptgs2, Idh3a, Igfbp4, Larp4b, Ostm1, Tnpo2, Eaf1, Bcl2l13, Blzf1, Ltc4s, Tmem232, Ehbp1, Mybl2, Carhsp1, Srsf1, Atp6v1d, Eme1, Chit1, Mtpap,
Hnrnpr, Abcg1, Zfp715, Klf11, Map2k3, C2, Tapbp, Pdik1l, Tst, Endog, Gstm5, Glmp, Snip1, Rnps1, Mink1, Lamtor4, Zfp658, Ccser2, Bcl2l12, Vcl, Hnmt, Tmem35b, Strap, Zfp811, Grep1,
Fancm, Aldob, Gnptab, Lrrc14, Tspan9, Zc3h18, Psmb9, Ttll9, Ttc32, Htra3, Atp5mc1, Arhgap45, Atp7a, Atn1, Mkrn1, H2-T23, Adss2, Dcun1d4, Cdk19, Slc35e2, Phldb2, Id1, Tbc1d2, Ttc4, Lclat1,
Ipo4, Btf3l4, Lpcat1, Uqcc1, Ccdc186, 4930522L14Rik, Dnajb6, Gpatch8, Catsper2, Ndufb8, Git2, Hsf4, Atg16l2, Ndufv2, Piezo1, Utp14a, Adcy9, Ddost, Rhof, Map4k3, Rbm15b, Zswim9, Oxld1, Tmem18, Otub1,
Rps11, Hspa9, Cebpz, Nfkbid, Klrg2, Gask1a, Fkbp15, Rad51, Ttc16, Sec16a, Nudt6, Ppp2r1a, Slc6a19, Slc25a30, Gosr2, Itprid2, Slc4a7, Ercc6l, Cfap126, Arhgef4, 4933424G06Rik, Hps6, Zcchc7, Smagp, Prps1,
Pbld2, Dera, Saxo5, Ube2d2a, Pdgfrb, Tcerg1, Il4i1, Utp25, Snrpa, Tyk2, Foxred1, Zfpl1, Ccdc63, Rida, Ints4, Tmem209, Tmc1, Chmp2a, Slc23a1, Tmem123, Helz2, Gm20662, Maob, Zcchc17, Pold4,
Glb1, Tmem37, Dcaf17, Hprt1, Ganab, Rere, Gpatch2, Sh2b2, Tmem242, Sos1, Pno1, Scrib, 4933430I17Rik, Ccdc62, Gars1, Ap3m2, Mrps9, Lman1, Zfp51, Ppp6r1, Taf4, Rccd1, Mvp, Mzt2, Zc2hc1a,
Vwa1, Apoa5, Ptk2b, Gpatch2l, Olfml2b, Cd69, Iws1, Ppwd1, Tyrobp, Ppp3r1, Bltp1, Cass4, Cenpq, Smad2, Slu7, Gata4, Coq3, Xpr1, Carf, Kctd4, Saa3, Rnf169, P2ry2, Traf3, Thap2,
Klhl20, Cstb, Cry1, Cdk16, Scamp3, Gm21974, Dlg4, Pde4b, Rab24, Pld3, Tmem107, Sell, Clec2i, Spef2, Ppie, Slc25a13, Clic1, Spata7, Wdr19, Sec62, Ndufa1, Wdr53, Pag1, Opa3, Rgma,
Atf1, Mnt, Mad1l1, Cdk5rap2, Lrrc74b, Cks1b, Zbtb33, Nod1, Ece1, Batf, Clcn5, Ctsl, Cd2ap, Unc50, Dhx38, Tars1, Ssbp1, Naip5, Chek2, Fubp3, Pdcd5, Taf4b, Herpud1, Ccdc28a, Med9,
Zfp667, Hspb9, D130043K22Rik, Hexim2, Ap5s1, Snx3, AU041133, Slc28a2, Tmem119, Urgcp, Sgca, Rexo2, Zfp566, Ormdl1, Pxylp1, Gapdhs, Ggt7, Fhdc1, Tysnd1, Trmo, Kansl3, Cuedc1, Bend6, Csrnp1, Ahsg,
N4bp2, Cmc2, Prxl2a, Kdr, Aaas, Psmb7, Emg1, Pigu, Wfdc21, Ppp1cb, Ifitm6, Cyp2j5, 2010315B03Rik, Cpt1a, Gtf2f1, Dnah7b, Dscc1, Mgst2, Snrpb2, Srpk1, Atp1a1, Unk, Pwp1, Ccl2, Pik3r2,
Tmem106a, Med7, Adgrv1, Creb3l2, Pcyox1, Tdp1, Gstk1, Capza2, Chrnb1, F3, Ranbp10, Bbx, Ugt1a5, Azgp1, Cyp3a11, Slc17a9, Etv1, Dolpp1, Mrpl1, Lactb2, Mttp, Lmnb1, Pdcd6ip, Asf1b, Zfp74,
Trim17, Traf7, Psmc3ip, Sdr9c7, Snapin, Fam120a, Mbnl2, Rfc2, Zbed4, Zfp13, Adamtsl5, Faap100, Golga5, Vps4b, Pik3r4, Mkks, Ppp2r3d, AB124611, Arl10, Eif2ak1, Fancc, Auh, Agxt, Arsa, Atg101,
Stard6, Btbd2, Aass, Gm11214, Defb26, 6430548M08Rik, Aida, Lmo4, Hsp90ab1, Drg2, Morn5, Dapp1, Ccdc174, Zfp318, Pih1d1, Ktn1, Laptm4a, Klhdc4, Ces1g, Per1, Dctpp1, Creb3, Ccdc122, Crcp, Ppm1m,
Nckipsd, Rab28, Ybx1, Wapl, Cytip, Atl2, Sowahc, Tnfsf12, Cwc22, Hpgds, Wdr12, Osgin1, H2bc7, Tmem60, Retreg1, Marveld1, Asnsd1, Tmem9, Pithd1, Hypk, H2ac6, Itgam, Ormdl2, Atxn7, D5Ertd579e,
Ddx31, Ccnh, Muc1, 3110001I22Rik, Phf10, Dnajb12, Hpdl, Chchd3, Ppil3, Twf1, U2af1l4, Praf2, Eif4g3, Raet1e, Snx5, Dnase2a, Txnl4b, Zbtb21, H2bc22, Tmem9b, Eef1g, Galnt2, Chac2, Tmem67, Clcn3,
Flrt3, Wdr11, Camk1, Nipsnap3b, Rnf185, Ddx42, Dhx34, Paxx, Cul3, Ppp1r2, Dnajc9, Arl8b, Bcorl1, Dock7, Hsd17b4, Usp31, Spty2d1, Mib2, Brat1, Tnfaip3, Gpi1, Actg1, Ttc14, Rtn4, Myo1g,
Pxn, Setx, Immp2l, Mbnl3, Ptbp1, Ltf, Ifi211, Fcrlb, Cobll1, Gpx4, Hsd17b11, Echs1, Bsdc1, Chtop, Brf2, Kif1a, Lpar6, Mphosph9, Ube2e3, Etnk1, Spsb2, Dazap1, Slc29a3, Nup214, Mccc2,
Cideb, Afp, Inpp5b, Sco2, Idh1, Mgmt, Mtch2, Ccnyl1, Fibp, Tpcn2, Wwp1, Kmt5b, Rab6a, Pttg1, Coq5, Nme4, Cd302, Nradd, Slc38a10, Il23a, Cdkn2aip, Zbtb17, Nceh1, Mcrip2, Flywch1,
Marchf2, Psmc4, Psme3ip1, Ccl5, Gsto2, Znhit2, Hdhd5, Ahnak, Pinlyp, Timm22, Pxk, Zyx, Apeh, Nr0b2, Orai2, Gm2174, Arhgef10l, Sucnr1, Zfp35, Mcm3, Igf1, Lamtor5, Lyz2, Itprip, Naa35,
Fgg, Tbc1d20, Ceacam1, Ptpn12, Adsl, Actr6, Lrrc51, Taf1d, Eloc, Slc51b, Acads, Coa4, Sh3kbp1, Hdhd2, Ciz1, Recql4, Tceanc2, Cdh23, Trit1, Fbxl13, Mpv17l, Hcfc1r1, Gapt, Timmdc1, Nubp1,
Maff, Adam3, Aen, Donson, H2bc12, Cars2, G6pc1, Or5d14, Usp27x, Gsdmd, Eif4a2, Ighv16-1, Tm6sf1, Spata2l, Stmn1, Dtx2, Tmem33, Otc, Zfp719, Numa1, Cplane2, Depdc5, Ncbp2, Cdt1, Ccdc126,
Ndel1, Plk3, Atp11c, Gtse1, Cd200r4, Tnfrsf17, Inpp5j, Fxyd2, Edn1, Sec23b, Il3ra, Cdpf1, Morc2a, Ccr3, Cit, Cpa3, Arhgap11a, Irak4, Eef1a1, Strada, Aamdc, B3galnt1, Ap2m1, Nemp2, Bcl2a1b,
Trim2, Smim12, Loxl3, Septin9, Nop9, Manea, Nin, Erg28, Kdm6b, Mturn, Snrnp40, Cbl, Gtpbp3, Stk38l, Astl, Cfdp1, Fzr1, Ppa1, Bzw1, Bambi, Slc66a3, Hap1, Hspa14, Rexo5, Parp9,
Anxa3, Phactr4, Hars1, Ctu2, Letm2, Ticam1, Zfp287, Abcb8, Zhx2, Eef1akmt4, Il1rap, Efemp2, Ndufa2, Cdip1, Otulin, Sh2d6, Snu13, Tmx1, Snx27, Mpeg1, Ccdc181, Rxrb, Asb8, Idua, Scnn1g,
Anapc1, Osbp, Tssk3, Eml4, Usp43, Iqgap2, Zbtb22, Pkp4, Rad23a, Thra, Mad2l2, Casp1, Dhtkd1, Dcaf15, Hsd3b7, Cyp8b1, Adam4, Zfp703, Pck1, Ccdc18, Pdlim7, Tmem87a, Chst15, Tbp, Hook3,
Dimt1, Pla2g5, Zmym5, Gcsh, Patj, Cyp4f13, Toe1, Sart1, Tab2, Zng1, Vps53, Fadd, Ncapg, Ankfy1, Aldh4a1, Apc2, Ctnnb1, Adpgk, Cpne3, Gzf1, P4ha1, Spcs2, Nip7, Zup1, Srd5a3,
Arih1, Tmprss6, Lzts3, Fam151b, Snf8, Pnpo, Vwa8, Gata3os, Sgsm1, Azin2, Tfcp2l1, Hes6, Bank1, Pitpnc1, Dpm1, B430305J03Rik, Rab3d, Slfn2, Fdps, Xpc, Runx2, Pcnx3, Brd8, Slc8b1, Mat2b,
Sel1l, Ube2a, Traf2, Gm49342, Otulinl, Eif2s3x, Rpl39, Fbxo46, Gpr84, Gm5464, Agk, Mrps30, Gbp8, Blcap, Atp5po, Stil, Scnm1, B3gnt2, Atg4a, Trappc2, 4930558K02Rik, Gadd45a, Socs5, Glrx, Vmp1,
Sipa1l2, R3hdm2, Sh3pxd2a, Timm50, Clstn3, Foxo3, Stk36, Ptpn21, Cybb, Pgrmc2, Aimp2, Prr13, Zbtb5, Rnf157, Abce1, Fndc3b, Pax6, Minpp1, Slmap, Zfp563, Csf3r, Ftsj3, Zfp180, Lrp4, Rxylt1,
Lypla1, Zfp473, Xkr8, Scamp4, Zfp267, Bag4, Eif4e2, Nme8, Trdmt1, Ndufa6, Cebpd, Gm10549, Arhgap12, Nop10, Alg12, Map10, Smchd1, Fam20a, Fuz, Scamp5, Ski, Sccpdh, Mef2d, Spns3, Cd63,
Bcl2l1, Polr3gl, Tgfbr2, Eeig1, Gins2, Csf2rb2, Grb2, Sap30, Ankrd17, Sh2d3c, Rhbdd3, Mgrn1, Trap1, Wee1, Il1r1, Slc25a34, Rpl13a, Zfp319, Ppid, Rnd2, Xntrpc, Itga5, Aldh6a1, Specc1l, Shc2,
Qng1, Togaram1, Nfkb2, Tifa, Tns1, Ntng2, Cd93, Nelfa, Coro7, Bcl11a, Epm2aip1, Reep3, Ivd, Prkcsh, Gm10720, Ccdc134, Rad51d, Tfeb, Ppil1, Phf11, Cd70, Rtel1, Cd82, Pigr, Smarca4,
Calhm5, Pxdc1, Mphosph8, Mcur1, Stc2, Klc4, Ift70b, Spc25, Rab5b, Grtp1, Nupr1, Zfp438, Mad2l1, Nup50, Pdp2, Qrich1, Usf3, Pygb, Slfn4, Zfp971, Cdiptos, Dapk2, Tmem86b, Elovl6, Adcy7,
Atp6v0c, Glyr1, Pdcd2l, Gapdh, Cxcl10, Hspa2, Pdap1, Ndufaf8, Xbp1, Dedd, Spag8, Mrps28, Pwwp3a, Smurf1, Rnf11, Vps29, Gjb1, Spart, Ccdc148, 4930523C07Rik, Sh3d19, Wdr62, Pcmt1, Xtbd1, Lilrb4a,
Tcof1, Ino80, Nsun3, Tti2, Ebp, Slc35a4, Ttbk2, Zbtb48, Msh5, Prss43, Lpcat2, Asb7, Anapc5, Rsph9, Atp6v0e, Serinc3, Tatdn2, Slc29a2, Nfkbia, Tbc1d7, Siah2, Tmem268, Il13ra1, C8g, Ankrd13c,
Lasp1, Bet1l, Cog1, Tmem59, Hemk1, Spag4, Ces2c, Zfp871, Lrch4, Poglut2, Mus81, Sec14l4, Erp44, Serpinc1, Wdr5, Dus3l, Arhgap30, Il10rb, Apoc2, Them4, Rnls, Map7d1, Acad9, Plet1, Mlf2,
Adap2, Map3k4, Eepd1, Samd14, Tbkbp1, Hdac10, Comt, Polr3g, Rev1, Gmcl1, Dcun1d3, Proser3, Caprin1, Tap1, Fam120b, Dtx3, Dhrs7, Camkmt, Kiz, Hspbap1, Ift140, Rbm7, Stard3, Actr1a, Caap1,
Odad1, Tchp, Plpp6, Pcca, Saraf, Nit1, Fhit, Zp1, Miip, Erbin, Cwc15, Ccdc88b, Zpbp2, Pik3cb, Zfand2a, Ik, Arsb, Cited1, Ranbp6, Cactin, Slc9d1, Akap17b, Prdx2, Asic5, Nudt1,
Ttpa, Ly9, Stx17, Tmem256, Nbdy, Folr1, Zfp661, Fahd2a, Gen1, Rab5c, Fmo4, Oxsm, Oip5, Tubgcp5, Herc2, Nat8f2, Ssrp1, Atp1a2, Samd4, Pgpep1, Fxn, Rfx5, Swi5, Rnf215, Pianp,
Itih4, Phf20, Slc9a5, Crisp2, Wwc2, Bud13, Ift88, Zkscan3, Best1, Dag1, Gucd1, Dph3, Gstm7, Aldoc, Clns1a, Limd2, Dzank1, Dhodh, Gm10563, Col4a2, Cd1d1, Ctsc, Proz, Hspa1a, Pank3,
Manf, Acp5, Arfip1, Syngr1, Rnf20, Pmp22, Ccl22, Tomm5, Cflar, Rnf167, Sms, Slc35g3, Fank1, Rpn1, Fpr2, Camk2g, Plekhh3, Tnfrsf1b, Vsir, Crp, Chordc1, Rab40c, Zfp710, Sharpin, Camta2,
Il7, Pierce2, Ssbp3, Ppp2r5a, Rac2, Iyd, Abl1, Kctd7, Dnajc5, Ugdh, Tspan14, Rassf5, Cetn4, Atp5pb, Rest, Cog5, Ubqln2, Cdk4, Gm28036, Atg16l1, Slc25a39, Rbm41, Cxcl2, Ubald1, Hic2,
Tnip1, Ubtd2, Akr1b7, Naga, Lat, Rtp3, Ankrd39, Smyd3, Slc2a3, Trpm7, Psmd10, Uvssa, R3hdm1, Ankrd29, Dlst, Srrm2, Atosa, Trip4, Pram1, Pdgfc, Cfap300, Gm28043, H2az1, Thbd, Slfn5,
Rmi1, Eif2ak3, Kbtbd6, Vta1, Prelid2, Psmd2, Cep120, Alg3, Klhl36, Slc5a3, F10, Csrp2, Dhrs9, Chmp4b, Blnk, Golga1, Actn4, Cryab, Kif20b, Socs4, Klhl25, Shisa7, Fxyd1, Heatr1, Nhlrc3,
Serpini1, Fbxo28, Cnn3, Kpna1, Cops8, Twnk, Gsk3b, Fig4, Rapgef4, Gdi1, Nt5e, BC049762, Cep126, Safb, Pate14, Tuba4a, Tex2, Ccl24, Sprtn, Cp, Cerk, Dnajc15, Emc8, Fam89b, Fbxl18,
Ext2, Smad4, Mettl16, Ficd, Ppp2ca, Mtnd5, Narf, Mast1, Cyp3a25, Txndc12, Ift27, Mrps22, Pfkm, Dync1li2, Mib1, Ttc7, Ppp1r13l, Fn3k, Slbp, Ston1, Hexa, Tmem184c, Map1lc3a, Bphl, Srp19,
Ptpre, Gtpbp8, Cage1, Hint1, Rnf181, Styx, Pofut2, Olig1, Chrna4, Uqcrq, Snapc2, Sbk1, Atxn2, Suco, Clec4d, Arid4a, Sdhd, Rtkn2, Skic3, Thumpd1, Rpusd3, Bccip, Nrde2, Setd5, Rbm3,
Ado, Phf11a, Ctsb, Gpsm3, Gm28557, Ube2d3, Mrps18b, Plxna3, Cyp7a1, Uba2, Fpgs, Sephs2, Plg, Gpr108, Orai1, Neurl4, Glrx5, Zscan26, Fgfr2, Cwc25, Adgrb3, Adam9, Atg9b, Ap1s3, Glul,
Fzd1, Exo5, Nfyb, Fhad1, Exosc4, Rps16, Nos1ap, Ndufs3, Tram2, Ints2, Agtrap, Clk3, Nckap1l, Rdh9, Tnip2, Nlrp1b, Mapt, Rabgap1, Lrrc57, Cxcl9, Prelid3b, Thap4, Zbtb12, Bcas1, Slc25a24,
Ints12, Atf6, Kat2b, Ptpn22, Lrrc41, Selenok, Fam8a1, Gps2, Man2b2, Nmrk1, Hebp1, Rc3h1, Fubp1, Zfp54, Atrip, Itpa, Nol11, Zc3h10, Mrpl11, F8a, Samd8, Nr4a1, Steap4, Smad7, Arhgap24,
Rpl4, Ddx52, Ascc3, Rasgrp1, Esyt2, Zfp292, Gm20517, Chic2, Gpd1l, Cyb561d1, Tfb1m, Pigq, Tubb2a, Pcna, Slc38a12, Pecam1, Acbd5, Utp23, Psmb10, Mndal, Cdk17, Gm42688, Hagh, Lrrc46, Ppfia1,
Rasal3, Diaph1, Zfp768, Col18a1, Prss50, Stk16, Chchd10, Cops5, Tmigd1, Csnk1a1, Siglecl2, Mab21l3, Tsc22d2, Rpgrip1, Smim7, Tor4a, Abhd11, Naglu, Coro1a, Nfya, Gba2, Pigx, Ier5, Cmtm7, Phrf1,
Kbtbd4, Coro1b, Cntrob, Sdcbp2, Bdh1, Ankrd23, St3gal5, Slc66a2, Rps5, Mitd1, Rin1, Krt8, St3gal1, Rrp36, Arrdc2, Birc5, Ppp6c, Supt6, Arhgap31, Mrpl39, Pdcl3, Zfp619, Pskh1, Mgat4b, Shank1,
Eif5a, Asb13, Ptpra, Yipf2, Rab32, Chchd6, Dnah1, Mlh3, Kif3b, Leap2, Clip1, Spns2, Slc44a1, Anxa7, Nampt, Laptm5, Oaz1, Ybey, Hif3a, Slc39a7, Cpsf3, Gsk3a, Poll, Rps25, Ccdc127,
Hk2, Mrps25, Ugt2b5, Marcksl1, Hspb6, Klhl28, Mterf2, Synj2, Cd14, Fundc1, Hal, Myo1b, Mrrf, Tmem186, Zfp420, Cd244a, Ercc5, Zfp583, Rex1bd, Imp3, Uhrf2, BC035044, Mfsd12, Tomm40l, Sectm1b,
Rnf123, Slc17a8, Maf, Plekhg2, Chmp3, Ccr1, Frmd5, Wdr89, H3-3a, Mxi1, Sacs, Gm42878, Uqcc6, Lrrk1, Xndc1, Abca1, Tert, Psma3, Cyb561a3, Lsg1, Git1, Pole, Nudc, Fancl, Slc22a15,
Ppp1r12a, Senp8, Arhgap35, Rps24, Rrbp1, Aptx, Rbm48, Nrg4, Ripk2, Ist1, Btrc, Ptpn2, Timm10, Rhot2, Scpep1, Dnaja1, Gosr1, Rmnd1, Ugcg, Hp, Tmx3, Nkiras2, Ttll13, Thoc1, Prrg4,
Ehmt2, Cd5l, Ttc7b, Slirp, Nelfcd, Ablim2, Galns, Ly6i, Syn1, Aldh1a7, Mllt10, Slc2a9, Camk2n2, Mex3a, Yju2, Oga, Stard10, Stard5, Rgs12, Ptpn7, Hectd3, Uxt, Cdk20, B9d1, Tcp11l1,
Trmt112, Prkcz, Armc10, Mdc1, Igkv4-50, Map3k7, Krt23, Plpp3, Ccdc107, Rbp4, Cd109, Foxj3, Hivep2, Irf2bp2, Tbxas1, Smad1, Tecr, Gde1, Ap2a2, Afg2a, Pbrm1, Klhl17, Kmt5c, Tmem198, Borcs7,
Prss36, Cxcl1, Evi5l, Rpap2, Pomp, Mrps21, Mtnd1, Sbk2, Mtf1, Dnajc19, Sugct, Mlec, Dis3l, Keap1, Klb, Kat7, Mrps10, Ccno, Sec23ip, Prr14l, Rsad2, Edem1, Kpnb1, Arpc4, Qtrt1,
Isy1, Mipep, Hspa13, Ppfibp1, Acyp1, Ptma, Poli, Nt5dc3, Polr1e, Il12rb2, 2700049A03Rik, Rfxank, Sgk3, Tbck, Srpra, Siral2, Gins1, Ldlrap1, Tex14, Mycbpap, Riox2, Fbxo31, Lrrc25, Tcn2, Enc1,
Sumo2, Tgm1, Dstyk, Adh5, Armc5, Acot11, Sft2d1, Art3, Anxa1, Pard6a, Hes2, Smap2, Etfb, Snrpd1, Retreg3, Zfp184, Tmbim1, Galnt10, Gm6899, Srgn, Crat, Tsc1, Nexn, Gorasp2, Atp5mf,
Tmem223, H2az2, Fastk, Gtf3a, Kctd1, Aga, Slc39a6, Tex12, Isyna1, Rpl23a, Zfp268, Rsl1d1, Tubb1, Rhoj, Polr2i, Mx2, Gbp4, Gpr65, Nagpa, C1qtnf7, Pea15a, Kat8, Rarg, Tmem185b, Ung,
Gm29609, Cacna2d4, Trim13, Cab39, Gga2, Alkbh5, Zwint, Aip, Chd9, Mccc1, Pja2, Mnd1, Gem, Pik3ca, Kyat3, A630076J17Rik, Rgs9, Ube3a, Usp40, Sack1f, Kctd10, Espl1, Epha2, Noxa1, Exog,
Rap1b, Maml3, Lgr4, Dhrs11, Mat1a, Niban3, Lysmd3, Edem3, Gbp2, Ezh2, Elf2, Adck2, Uqcc3, Pdss1, Lcmt2, Ivns1abp, Zfp940, Hspa1l, Itgb1bp2, Emc4, Dusp1, Med19, Krit1, Scn4a, Irf1,
Alpl, Mboat7, Mapk9, Slc37a2, Flcn, Sp3, Blmh, Sbf1, Mogat1, Polq, Rsbn1l, Nudt16l1, Ldaf1, Mon2, H2ac20, Foxj2, Smg5, E2f6, Add3, Tmed1, Gabbr1, Pygl, Gpat3, Foxq1, Spx,
Samtor, Setmar, Trappc9, Tcaim, Creg2, Zfp652, Ccny, Wdr70, Foxk2, Neil1, Evl, Brd9, Lsr, Speg, Prkdc, Fgl1, Crot, Tmem125, Neu3, Rab30, Cdkn2d, Dcakd, Gpr176, Anapc7, Cutc,
Rbl1, Angpt2, Nt5c2, Pick1, Utp18, Scfd2, Lrrc8c, Zfp764l1, Spcs3, Kif3c, Kif15, Zfp300, Ralgapa1, Ctsh, Pla2g7, Cbr1, Cd81, Fastkd5, Usp4, Med25, Xrcc6, Ell, Fgb, Sf3b6, Cysltr2,
Tsku, Hyls1, Nubp2, Ddx50, Lyzl4, Vma22, C2cd2, Tle6, Oxr1, Tnks, Cisd1, Stk35, Cnot3, Phf19, Cdnf, Uhrf1, 9330159F19Rik, Dbi, Mllt11, Rpl37a, Bmp7, Smarcal1, Dap, Vps52, Socs1,
Camk2a, Cyp2d26, Pglyrp2, Slc35b4, Arl6ip5, Cdca3, Skic2, Large2, Ddt, Elp5, Psmb5, Gfus, Mapk1ip1, Tfec, Cldnd1, Ccdc180, Mrpl14, Tut4, Bltp3a, Rassf6, St6galnac2, Tarm1, Timm17a, Olr1, 2610021A01Rik,
Alkbh4, Smndc1, Srrt, Snrpf, Hnrnpll, Cpt1b, Tmx2, Gm266, Arhgef19, Fam50b, Leprot, Psma4, Cd52, Ccdc57, Pigw, Wdr45, Wdr35, Ebpl, Rps9, Fahd1, Nwd1, Paqr4, Rfng, H2bc3, Spag1,
Uros, Rock2, Pate2, Frat2, Rabif, Fez2, Cep152, Tmem167, Prkra, Zscan10, Gm10715, Oat, Slc45a4, Nrros, Galnt9, Rfx4, Rasal1, Fcgr1, Arl4d, Odf2l, Polr2e, Pbx1, Pts, Sec14l5, Eif2b1,
Thop1, Cryz, Cd74, S100a1, Hycc2, Hpf1, Nbr1, Serpine1, Drc2, Pgls, Fabp7, Me1, Seh1l, Slc29a1, Lrp12, Mon1a, Tmem68, Miga2, Zfp984, Chd2, Odad4, Ifit2, Zfp691, Rnase6, Fam76a,
Klra7, Gm4952, Thyn1, Lrrfip2, Arsg, Arhgap27, Col15a1, Rusf1, Eef1b2, Zfp623, C5ar1, Cwc27, Stard4, Prnp, Hdac5, G3bp2, Gm5444, Fndc3a, Deptor, Anks3, Tmem176b, Mrpl57, Abhd4, Nr2f6, Relb,
Ddx54, Kcnab1, Mafk, Il15ra, Actr3, Pnpla2, S100a3, Eno2, Arrdc1, Sh2b3, Man2a1, Rap1gds1, Med10, Ints8, Polr2a, R3hcc1, Tdg, Rxrg, Slc25a29, Med22, Kynu, Mettl25b, Cic, Cpeb4, Bmf,
Romo1, Bod1l, Tsga10, Tcf25, Tefm, Celf1, Hook1, Stxbp5l, Upk1a, Pink1, Heatr9, Aars2, Anapc10, Trappc4, Nckap5, Daglb, Fhl3, Phf1, Nfkbil1, Ddx59, Atg4b, Ep300, Racgap1, Aldh9a1, Uxs1,
Chrna9, Rab11a, Map3k8, Trp53inp1, Macrod1, Rpf1, Supt20, Atp2b4, Ogdh, Mrnip, Flna, Snrnp25, Ccdc150, Dnaja3, Slc38a1, Aldh1a1, Gemin2, Scaf11, Rbm15, Rpl19, Skp2, Wdr37, Amdhd2, Hivep1, Gm10032,
Rdh13, Acp6, Bloc1s1, Ube2w, H60b, Grina, Mogs, Lrsam1, Apex2, Atxn7l1, F11, Cracr2b, Gda, Rev3l, Bub1, Ppfia4, Sfpq, Creb5, Cebpa, Prkag1, Rnase10, Npc2, Mief1, Inip, 2310033P09Rik,
Manbal, Ocstamp, Tkfc, Ocel1, Phyh, Ccl27a, Tmem70, Zfyve21, Pcbd1, Thoc2, Pdf, Agpat2, Alg11, Tpmt, Htatsf1, Ttc19, Lrrc8a, Irag2, Psma7, Nsun7, Ctse, Ncoa7, Ccnf, Triap1, Mtrf1l,
Ube2z, Exoc5, Ppp1r9a, Dtwd1, Lpxn, Slc38a4, Ptpn11, Bub1b, Rab23, Bcl2l2, Prn, Adrm1, Shld1, Araf, Ccdc47, Ccdc87, Ttc38, Rapgef6, Aldh3b1, Zc3h14, Tmem131, Zfp995, Mysm1, Ppox, Wtap,
Pdxdc1, Kcnh2, 1110004F10Rik, Mrpl30, Smpd2, Mrfap1, Clcn4, Tbrg4, Naxd, Ect2, Zfp644, Dnai3, Inpp5a, Cnot1, Or12d16-ps1, U2af1, Arfip2, Txlnb, Ing5, Rpusd4, Hpd, Arhgap25, Eci1, Psmd14, Rnf31,
Als2, Cog6, Ccs, Ptpn4, Tbpl1, Gfer, Zwilch, Aspdh, Camkk2, Bcs1l, Atp5f1a, Tspan13, Btbd19, Polr2j, Slc2a6, Egr2, Npepl1, Iqgap3, Ndufa5, Sec22c, Nipsnap1, Plpp1, Klhl26, Safb2, Atad3a,
Gtf2i, Clhc1, Selenoo, Mtmr6, Zfp410, Actr2, Ugt1a1, Cisd3, Acot5, Cfap20, Ushbp1, Smcr8, Pex11a, Cmbl, Grap2, Zfp512b, Dlgap5, Pex26, Cd22, Tmem98, Nemp1, Endod1, Trpm8, Ap4m1, Ube2i,
Hectd1, Fli1, Klhdc1, Lmbr1l, Gpatch3, Hira, Hsf1, Fam133b, Osbpl7, Rnase12, Xiap, Nat10, Atf4, Slc25a10, Casp6, Cmip, N4bp3, Frmd4b, Dph5, Setd7, Zfp706, Kctd9, Slc43a2, Rmp64, C5ar2,
Mfap1a, Immt, Tsc2, Hinfp, Ctif, Itsn2, Naa60, Gpatch1, Slc60a2a, Gm20708, Ndufaf7, Tma7, Tle3, Gmds, Trmt1l, Mmachc, Tmem184b, Rheb, Fzd2, Lonp1, Cd300lf, Hcst, Lrrc43, Ctnnd1, Mical1,
Id3, Ankrd2, Pkd2l2, Hif1a, Glod4, Ms4a3, Serpina3a, Mcm10, Kng1, Slc35b3, Bcl3, Tinf2, Ptdss2, Xpo1, Adhfe1, Sdf2l1, Ticam2, Agmo, Ccp110, Lnpep, Hoga1, Uox, Tbc1d22b, Nfkbiz, Zranb1,
Bckdha, Aldh18a1, Cnep1r1, Kmt2d, Pi16, Pomgnt1, Sf3b2, Emp1, Plrg1, Cenpb, Bivm, Hnrnpul2, Kif1c, Papola, Mettl9, Them6, Arhgap21, Rnf5, Gpatch4, Zfp113, Abcd1, Flii, Tor3a, Trim27, Phlpp2,
Pigh, Ttll7, Arid4b, Dync1i2, Ghdc, Atg2a, Pou2f1, Pebp1, C2cd2l, Ptdss1, Rapsn, Rnf115, Trim7, Arfrp1, Spata1, Ndufa8, Psmf1, Steap3, Cops4, Rab1b, Il15, Arhgef9, Klrb1b, Fermt3, Wdr73,
Ipo11, Tbc1d23, Ndufb5, Whrn, Tprg1l, Dpy19l4, Acaca, Maip1, Shprh, Fam20b, Disc1, Wnt1, Ears2, Tmem115, Rtl8b, Acaa1a, Ppp4r1, Tenm4, Tmem80, Plxnd1, Ubr5, Snrpg, Akr1c13, Tmem170b, Rap2a,
Slc25a44, Sap30l, Kat14, Qars1, Ubn2, Creb3l3, Hax1, Inf2, Arfgap1, Inhbe, Clec4a4, Mr1, Wdr77, Id2, Tmem216, Tlk2, Trappc13, Coq10b, Kif9, Zfand5, Mapkapk5, Nol12, Heatr5a, Lbr, Zfand2b,
Dnajc24, Cep162, H2-Q6, Csf1r, Ddit3, Prcp, Hsd17b13, Smim15, Cd300c, Galm, Ddx23, Bmal1, Med6, Ccdc22, Atp5mc2, Smc2, Bmyc, Inava, Impact, Mynn, Timm44, Nphp1, BC025920, Ano8, Slc33a1,
2410002F23Rik, Fggy, Rfc5, Nme9, Gm43302, Ucp2, Mbd2, Paqr5, Mepce, Clca3b, Mecr, Fmo2, Nrp1, Maoa, Fzd4, Luc7l2, Prxl2b, Aars1, St6galnac4, Cdkl5, H2-T10, Stxbp1, Nop53, Pdzd7, Jade2,
Naprt, Myo7a, Akr1c14, Zfp839, Gm43552, Tmem87b, Zfp341, Ripply1, Apba3, Pten, Cnih1, Hnrnpab, Elk4, Cdc42bpb, Klhdc7a, Pcgf3, Paf1, Hpn, Prkd2, Nf2, Ppdpf, Slc35d2, Tmem160, Ero1b, Wrap53,
Lcp1, Clptm1, Gm8113, Nxpe3, Elp2, Taf1, Pafah2, Slc6a12, Ribc1, Gatb, Slc39a11, Raph1, C2cd3, Tesk1, Eeig2, Acin1, Glt8d1, Ermp1, Mbl1, Tmem51, Gm20458, Spmip2, Ccdc117, Esrp2, AI182371,
Htra1, Fcgr4, Tnfrsf9, Eftud2, Gmpr2, Cox5a, Chmp7, Churc1, Fignl1, Tnfsf10, Unc5b, Rpl11, Lbh, Ccl3, Samm50, Klhl6, Upf3b, Spag6, Ddx11, Syce2, Snrpe, Scarb1, Ms4a4c, Rassf3, Uqcrb,
Rnf111, Nat8f1, Uba52, Ube2q1, Ifnb1, Clcc1, Sirpb1c, Immp1l, Gna15, Ccdc163, Ubr2, Ccdc59, Vps13c, Spast, E130208F15Rik, Echdc3, Pdlim1, Crkl, Bub3, Gale, Crk, Enox2, Tlr1, Drosha, Met,
Cep95, Gmeb2, Cbfa2t2, Ankle1, Adh4, Pym1, Lsm4, Tnfsf9, Zmym6, Ppan, Elane, Rspry1, B4galt3, Fancd2, Tmod1, Pgap2, Ddx3x, Ninl, Wrap73, Hcls1, Atg7, Rgs3, Mrps31, Vkorc1l1, Lrba,
Gfm1, Pacrg, Trp53rkb, Pnpla8, Fyb1, Hdgf, Sgpl1, Zfp248, Bbs4, Zdhhc5, Apobr, Csnk1d, Prpf38b, Atg14, Tceal9, Natd1, Taok1, Hivep3, Ptbp3, Golgb1, Ddi2, Pdrg1, Ssh1, Pdxk, Nom1,
Gpn3, Slc61a1, Ccdc124, Kdm1b, Rasl2-9, Rad1, Snx16, Atp6v0b, Ap2a1, Rfc3, Mtif3, Kmo, Zfp101, Ssb, Dcaf11, Mroh2a, Fcrl1, Dgkg, Naa30, Mtmr11, Chst13, Armc1, Dtymk, Fchsd2, Cmpk2,
Spsb4, Cbx7, Plxnb3, Sh2b1, Abi2, Lig1, Gpld1, Fip1l1, Nmt1, Atp8b4, Tlr2, Btaf1, Mtap, Hook2, Calm1, Blvrb, Mrto4, Insig2, Fam168b, Ptcd2, Slc25a5, Zfp41, Lsm3, Rap1a, Atg3,
Aig1, Nrip1, Tec, Slfn1, Mroh1, P2ry13, Dnajc1, Plek, Rps14, Smim14, Grwd1, Ccar1, Crlf2, Ice1, Tppp3, Mrpl44, Stn1, Tnip3, Garin1b, Ces1e, Trmt11, Ncapd2, Preb, Tmco1, Trak2,
Vhl, Serpinf2, Rbm8a, Spryd3, Rnf103, Bcl10, Zfp606, Fzd8, Elmo2, Otud4, Fem1a, Irgm1, Padi2, Trim14, Esd, Pbld1, Sltm, Slc4a9, Anapc16, Slc35c1, Ywhah, Sult1c2, Urod, Pik3r6, Cpt2,
Clic4, Fuom, Akna, Uap1, Stag1, Plekhm2, Inppl1, Sec61b, Dgkd, Dctn6, Batf2, Zfp872, Psmg4, Map2k2, Aurkaip1, Ank2, Rtraf, Fkbp2, Sntb2, Gatd1, Wnk1, Zswim3, Irf8, Thrsp, Taf5,
Gtf2a2, Coprs, Chchd2, Adgb, Mcat, Oas3, Zfp418, Il1b, Tmc6, Gpsm1, Rhot1, Lins1, Psmd13, Slfn3, Creg1, Tmem69, Gsta4, Asrgl1, Tmem205, Rab5a, Psmd3, Slco4a1, Pheta2, Adamts10, Dcun1d1,
Blvra, Mtdh, Rtca, Larp1b, Lcor, Ddx55, Gla, Il1a, Hamp2, Lin28b, Dtd1, Polr2l, Chkb, Fbxl3, Adnp, Lgi4, Usp37, L2hgdh, Klhl35, Cox8a, Zc3h4, Cyb561d2, Rnaseh2b, Lyrm7, Slc2a4,
Slc37a3, Zfp110, Lemd3, Etnppl, Zfp809, Chd1, Cfap298, Cyp2d10, Trim80, Pan3, Card9, Zbed6, Ptpn23, Prr3, Mycbp, Zfp273, Tubb4b, Igsf11, B3gnt5, Cyb5r4, Dync1li1, Nhsl1, Def8, Ptges3, Glce,
Sufu, Rpl35a, Polr2g, Fbxl19, Brd2, Pfkfb2, Pfdn5, Tnni1, Zbtb38, Nr5a2, Akap13, Mtf2, Mrpl43, Slc38a3, Erich2, Sf3a2, Abhd14a, Eed, Siglec5, Card10, Uba6, Ing1, Vps26b, Cmklr1, Akr1c18,
Arap3, Psip1, Antxr2, Foxred2, Mindy3, Cops6, Slc38a9, Dusp3, Bri3, Wdr31, Tmem230, Pced1a, Foxa1, Dusp4, 6330409D20Rik, Atrnl1, Ufl1, Mix23, Slc1a4, Trim21, C3ar1, Snx17, Ncf2, Angpt1, Nsmce1,
Rgcc, Ly6e, Ddx60, Eif3c, Cep170, Kng2, Capn8, Cldn14, Synj2bp, Supt3, Fem1b, Rubcn, Rnf113a1, Zc3hc1, Gm21970, Cyb5d2, Tcf12, Ddo, Fry, Gas7, Mrm3, Rgs16, Zbp1, Rfxap, Sec14l1,
Gstp3, Tmem39a, Phf7, Plxnb2, Dtl, Tuba1b, Dnajc30, Trp53bp2, Mlxipl, Pdzd9, Fam3c, Osgepl1, Baz1a, Trem2, Clasrp, Tle2, Sack1d, Pabir2, Syde2, Cop1, Triobp, Pald1, Rrp1b, Cep128, Rnaseh2a,
Zbtb7a, Rad9a, Mea1, Tecpr1, Phkg2, Slc10a2, Smad6, Ift74, Ints7, LTO1, Irak3, Baz2a, Ugt1a6a, Pam16, Slx9, Mthfd1l, Mrap, Chd6, Nt5m, Armc9, Arnt, Fzd5, Commd5, Clic5, Pofut1,
Polr3e, Thnsl1, Cgas, Ppp1cc, Cox7a2, Gdpd3, Nlrx1, Ifih1, Kif21b, Depp1, Rnf24, Cdca2, Ccl7, Taok3, Cenpl, AI987944, Ptch1, Mrps18c, Znrd2, Map2k1, Pin1, Dtnb, Hccs, Map3k1, Uqcc4,
Arpin, Dnmt3l, Lpin3, Metap2, Mkrn2os, Cnppd1, Nisch, Slfn9, Puf60, Cyp2e1, Ube2v1, Dynlt1, Sec61a1, Tdrkh, 2810021J22Rik, Ido2, Airim, Asf1a, Atp6v0a2, Sf1, Heatr6, Cdc37l1, Misfa, Atp6v0a1, Hmg20a,
Dnase2b, Kif2c, Or7d9, Slain2, Sult2a8, Tyw1, Tom1, Spout1, Lsm2, Ncoa2, C3, Babam2, Glg1, Nqo2, B4galt1, Rnf182, Zfp142, Csnk1e, Nxt1, Nars2, Slc38a7, Pygo2, Cdkl4, Inpp5e, Cmc1,
Nudt7, Atf7ip, Nuak2, Fcho2, Haus4, Map2k4, Ddx21, Sptan1, Tmem258, Hspb7, Zfp202, Eif4h, Lrif1, Zfp729a, Hs1bp3, Arhgdib, Wdfy3, Cox14, Msl1, Uqcrfs1, Dguok, Sgk2, Ccnt2, 2010109A12Rik, Gfra1

Transcription factor: Nr1h3 (nuclear receptor subfamily 1, group H, member 3)
